# metal ion transport

Organism: Xenopus tropicalis
Source: Gene Ontology annotations
Aspect: biological process
Further genes annotated only to more specific terms: 397
Evidence codes: IBA biological aspect of ancestor; IEA electronic annotation

The directed movement of metal ions, any metal ion with an electric charge, into, out of or within a cell, or between cells, by means of some agent such as a transporter or pore.

Genes annotated directly (1):
- trpm4 (transient receptor potential cation channel, subfamily M, member 4): acts upstream of or within, IEA | involved in, IBA

Genes annotated directly: acts upstream of or within, IEA (32):
- XB5892783 (provisional ortholog of transient receptor potential cation channel subfamily M member 7)
- slc39a12 (solute carrier family 39 (zinc transporter), member 12)
- kcnj15 (potassium inwardly rectifying channel subfamily J member 15)
- slc41a1 (solute carrier family 41 member 1)
- slc39a2 (solute carrier family 39 (zinc transporter), member 2)
- slc39a1 (solute carrier family 39 member 1)
- kcnj1 (potassium inwardly rectifying channel subfamily J member 1)
- ndfip1 (Nedd4 family interacting protein 1)
- kcnj10 (potassium inwardly rectifying channel subfamily J member 10)
- slc11a1 (solute carrier family 11 member 1)
- trpm2l (transient receptor potential cation channel, subfamily M, member 2 like)
- lrp2 (LDL receptor related protein 2)
- slc39a4 (solute carrier family 39 (zinc transporter), member 4)
- slc11a2 (solute carrier family 11 member 2)
- ndfip2 (Nedd4 family interacting protein 2)
- trpm6 (transient receptor potential cation channel, subfamily M, member 6)
- slc39a9 (solute carrier family 39 member 9)
- dnm1l (dynamin 1-like)
- slc39a6 (solute carrier family 39 (zinc transporter), member 6)
- slc41a2 (solute carrier family 41 member 2)
- slc39a3 (solute carrier family 39 member 3)
- slc41a3 (solute carrier family 41 member 3)
- LOC613053 (zinc transporter ZIP9-B)
- slc39a1l (solute carrier family 39 member 1 like)
- slc39a14 (solute carrier family 39 (zinc transporter), member 14)
- slc39a5 (solute carrier family 39 (zinc transporter), member 5)
- slc39a10 (solute carrier family 39 member 10)
- trpm7 (transient receptor potential cation channel subfamily M member 7)
- slc39a11 (solute carrier family 39 member 11)
- slc39a7 (solute carrier family 39 member 7)
- slc39a8 (solute carrier family 39 (zinc transporter), member 8)
- slc39a13 (solute carrier family 39 (zinc transporter), member 13)

Identifier: GO:0030001
Parent terms: is a monoatomic cation transport
Child terms with annotated genes: transition metal ion transport (61); potassium ion transport (147); sodium ion transport (83); calcium ion transport (155); magnesium ion transport (13)
